Organism: Homo sapiens
Source: miEAA, miRTarBase mature

microRNAs (2):
hsa-miR-577, hsa-miR-17-5p

microRNA set: HSPB2
